Organism: Canis lupus familiaris
Source: Gene Ontology annotations
Aspect: biological process
Evidence codes: IEA electronic annotation

Genes annotated directly (2):
- ABCB9 (ATP binding cassette subfamily B member 9): involved in, IEA
- TAP2 (transporter 2, ATP binding cassette subfamily B member): involved in, IEA

Further genes annotated to more specific terms (12):
- ABCB1 (ATP binding cassette subfamily B member 1)
- ABCB10 (ATP binding cassette subfamily B member 10)
- ABCB11 (ATP binding cassette subfamily B member 11)
- ABCB4 (ATP binding cassette subfamily B member 4)
- ABCB5 (ATP binding cassette subfamily B member 5)
- ABCB8 (ATP binding cassette subfamily B member 8)
- ABCC1 (ATP binding cassette subfamily C member 1)
- ABCC5 (ATP binding cassette subfamily C member 5)
- GJA1 (gap junction protein alpha 1)
- SLC15A1 (solute carrier family 15 member 1)
- SLC15A2 (solute carrier family 15 member 2)
- SLC25A40 (solute carrier family 25 member 40)

GO term: oligopeptide transmembrane transport
The process in which an oligopeptide is transported across a membrane. Oligopeptides are molecules that contain a small number (2 to 20) of amino-acid residues connected by peptide linkages.
Identifier: GO:0035672
Synonyms: oligopeptide membrane transport
Parent terms: is a oligopeptide transport; is a transmembrane transport
Child terms with annotated genes: dipeptide transmembrane transport (2); tripeptide transmembrane transport (4); oligopeptide export from mitochondrion (6); oligopeptide import across plasma membrane (2)
